Organism: Homo sapiens
Source: Harmonizome dataset Rummagene Transcription Factor Associations 2026
Set type: transcription factor
Association: gene-transcription factor associations from automated text-mining of biomedical literature
Measurement: association by text-mining

Genes (42):
CENPC, CEP120, CEP170, CEP350, CEP44, CEP57, CEP57L1, CEP70, CEP72, CEP85L, CEP95, CEPT1, CERCAM, CERS6, CETN3, CFAP298, CFAP410, CFAP70, CFH, CFI, CFL1, CFL2, CGGBP1, CHADL, CHAF1A,
CHCHD4, CHD7, CHD9, CHERP, CHM, CHMP2B, CHMP6, CHORDC1, CHRAC1, CHRNA10, CHRNA4, CHTOP, CIAO3, CIC, CIDEB, CILK1, CIZ1

Gene set: PMC12211054-spectrum.00100-25-s0002.pdf-76-CENPB_CENPB
Study: PMC12211054
